Set: NANOS2
Species: Homo sapiens
Database: Enrichr library BioPlex 2017
Set type: proteins that physically interact with the named protein or belong to its complex
Resource: http://bioplex.hms.harvard.edu/

Genes (19):
- CNOT6 (CCR4-NOT transcription complex subunit 6)
- CNOT8 (CCR4-NOT transcription complex subunit 8)
- FHL2 (four and a half LIM domains 2)
- BTG3 (BTG anti-proliferation factor 3)
- CNOT6L (CCR4-NOT transcription complex subunit 6 like)
- TOB2 (transducer of ERBB2, 2)
- CNOT1 (CCR4-NOT transcription complex subunit 1)
- CNOT7 (CCR4-NOT transcription complex subunit 7)
- CNOT11 (CCR4-NOT transcription complex subunit 11)
- CNOT10 (CCR4-NOT transcription complex subunit 10)
- CNOT3 (CCR4-NOT transcription complex subunit 3)
- TNKS2 (tankyrase 2)
- IL36A (interleukin 36 alpha)
- CNOT9 (CCR4-NOT transcription complex subunit 9)
- GPBP1L1 (GC-rich promoter binding protein 1 like 1)
- MAP4K4 (mitogen-activated protein kinase kinase kinase kinase 4)
- CNOT2 (CCR4-NOT transcription complex subunit 2)
- MINK1 (misshapen like kinase 1)
- CNOT12 (CCR4-NOT transcription complex subunit 12)
